cellular response to cytokine stimulus
Gallus gallus, Gene Ontology annotations

Any process that results in a change in state or activity of a cell (in terms of movement, secretion, enzyme production, gene expression, etc.) as a result of a cytokine stimulus.

Identifier: GO:0071345
Parent terms: is a response to cytokine
Child terms with annotated genes: cytokine-mediated signaling pathway (207); cellular response to interferon-alpha (4); cellular response to interferon-beta (9); cellular response to interleukin-13 (3); cellular response to macrophage colony-stimulating factor stimulus (4); cellular response to interleukin-3 (1); cellular response to erythropoietin (2); cellular response to stem cell factor stimulus (2); cellular response to type II interferon (18); cellular response to interleukin-1 (32); cellular response to interleukin-11 (1); cellular response to interleukin-12 (10); cellular response to interleukin-15 (8); cellular response to interleukin-18 (4); cellular response to interleukin-2 (5); cellular response to interleukin-4 (9); cellular response to interleukin-6 (16); cellular response to interleukin-9 (5); cellular response to tumor necrosis factor (60); cellular response to type I interferon (21); cellular response to type III interferon (1); cellular response to granulocyte macrophage colony-stimulating factor stimulus (4); cellular response to interleukin-17 (15); cellular response to interleukin-8 (3); cellular response to interleukin-7 (3); cellular response to leukemia inhibitory factor (3); cellular response to chemokine (43)
Aspect: biological process
Evidence codes: IEA electronic annotation; ISS sequence or structural similarity

Genes annotated directly (2):
- KHSRP (KH-type splicing regulatory protein): involved in, ISS
- POU4F1 (POU class 4 homeobox 1): involved in, IEA; ISS

Genes annotated directly: involved in, IEA (18):
- CCR2 (C-C motif chemokine receptor 2)
- CCR4 (C-C motif chemokine receptor 4)
- CCR5 (C-C motif chemokine receptor 5)
- CCR8 (C-C motif chemokine receptor 8)
- CCR8L (C-C chemokine receptor 8 like)
- CDK9 (cyclin dependent kinase 9)
- CSF1R (colony stimulating factor 1 receptor)
- CX3CR1 (C-X3-C motif chemokine receptor 1)
- CXCR4 (C-X-C motif chemokine receptor 4)
- HCLS1 (hematopoietic cell-specific Lyn substrate 1)
- LDLRAP1 (low density lipoprotein receptor adaptor protein 1)
- NFAT5 (nuclear factor of activated T-cells 5)
- NFKBIA (NFKB inhibitor alpha)
- NFKBIZ (NFKB inhibitor zeta)
- PID1 (phosphotyrosine interaction domain containing 1)
- POU4F2 (POU class 4 homeobox 2)
- RIPK1 (receptor interacting serine/threonine kinase 1)
- TRAF6 (TNF receptor associated factor 6)

Further genes annotated to more specific terms (269):
A0A8V0XVY8, A0A8V0Y5K4, A0A8V0Y5L9, A0A8V0YIF6, A0A8V0YIQ0, A0A8V0YNK0, A0A8V0YXK2, A0A8V0ZER3, A0A8V0ZI85, A0A8V0ZVG0, A0A8V1A8S3, A0A8V1AJP1, ACKR3, ACKR4, ACTN4, ADAMTS12, ADAMTS7, ADIPOQ, ADIPOR1, ANKRD1, APPL2, AQP4, ASAH1, BAG4, BBS4,
BRCA1, CACTIN, CALM1, CCL29, CCL30B, CCL31, CCLI8, CCLL33, CCR6, CCR7, CCR9, CD200, CD4, CD44, CD47, CD74, CDC34, CEBPA, CHUK, CIB1, CISH, CLCF1, CNTF, CNTFR, COMMD7,
CRCBL, CRHBP, CRLF2, CSF2RA, CSF2RB, CSF3, CSF3R, CTR9, CWF19L1, CX3CL1, CXCR5, CXCRL, DAB2IP, DAPK1, DCSTAMP, DFNA5, DOCK8, DUSP1, E1BVU0, EDA, EDA2R, EDAR, EDN2, EGR1, ENTREP1,
EPRS, EREG, ETV3, F3, FAS, FER, FLT3, FZD4, GAPDH, GAS6, GATA3, GHR, GNAI1, GPER1, GPR75, HAS2, HAX1, HIF1A, HNRNPU, HTRA2, HYAL1, HYAL2, HYAL3, IFNA3, IFNAR1,
IFNAR2, IFNGR1, IFNGR2, IFNKL1, IFNLR1, IFNW1, IKBKE, IL10, IL10RA, IL10RB, IL11RA, IL12A, IL12B, IL12B2, IL13RA1, IL15, IL17RA, IL17RC, IL17RD, IL17REL, IL18, IL18R1, IL18RAP, IL1B, IL1R1,
IL1R2, IL1RAP, IL1RL2, IL20RA, IL20RB, IL21R, IL22RA1, IL22RA2, IL23R, IL2RA, IL2RB, IL2RG, IL31RA, IL33R, IL4R, IL5, IL5RA, IL6, IL6R, IL6ST, IL7R, IL9R, ILK, INFG, INPP5K,
IRAK2, IRAK4, IRF1, IRF5, IRF8, JAGN1, JAK1, JAK2, JAK3, KIT, LEP, LEPR, LIFR, LOC100858177, LOC101749460, LOC107051846, LOC107055197, LOC121106526, LOC418667, LOC422177, LOC768614, LOC776018, LRCH1, MAPK11, MAPK13,
MAPK3, MIR455, MKKS, MPL, MYD88, MYLK3, NFE2L2, NFKB1, NKX3-1, NOTCH1, NPR2, NR1D1, NSMAF, OASL, OCSTAMP, OSMR, PDE12, PDE1B, PIK3R1, PIM1, PLCB1, PNPT1, PRKAA2, PRL, PRLR,
PTK2B, PTPRT, RAF1, RBM15, RELA, RIPOR2, RPS6KA5, RPS6KB1, RUFY4, SBNO2, SFRP1, SH2B3, SHPK, SIN3A, SIRT1, SLC12A2, SLC1A1, SLC26A6, SMPD4, SOCS1L, SOCS2, SOCS3, SOCS4, SOX9, SRC,
SRSF1, ST3GAL6, STAT1, STAT2, STAT3, STAT4, STAT5A, STAT6, STK39, TANK, TCF7, THPO, TLR4, TNFRSF11A, TNFRSF13C, TNFRSF18, TNFRSF19, TNFRSF1B, TNFRSF21, TNFRSF4, TNFSF11, TNIP2, TOLLIP, TRADD, TRAF1,
TRAF2, TRAF3, TRAF3IP2, TRAF5, TROVE2, TYK2, UBE2G2, UBE2K, UGCG, USP10, USP25, WBP1L, WNK1, XCR1, YAP1, YBX3, ZC3H12A, ZFAND6, ZFP36L2
